# TG(18:3(6Z,9Z,12Z)/18:2(9Z,12Z)/18:4(6Z,9Z,12Z,15Z))

Organism: Homo sapiens
Source: Harmonizome dataset HMDB Metabolites of Enzymes
Set type: metabolite
Association: protein-metabolite associations by manual literature curation
Measurement: association by literature curation

Genes (34):
APOA1 APOA4 APOA5 APOB APOC3 APOE CD36 CEL CES1 CETP CPT1A CPT1B CPT2 DGAT1 DGAT2 LIPA LIPC LIPE LIPF LIPG LPL MGLL MOGAT1 MOGAT2 MOGAT3
MTTP P4HB PLB1 PNLIP PNLIPRP1 PNLIPRP2 PNPLA3 PNPLA4 SLC27A1

Link: http://www.hmdb.ca/metabolites/HMDB53063
